# membrane fusion

Organism: Homo sapiens
Source: Harmonizome dataset GO Biological Process Annotations 2023
Set type: biological process
Association: gene-biological process associations from curated gene annotations
Measurement: association by literature curation

The membrane organization process that joins two lipid bilayers to form a single membrane. (Gene Ontology, GO_0061025)

Genes (29):
SNAP23 VTI1B NSF RABEP1 OTOF DNM1L LOC101929726 RIMS1 GCA DCSTAMP VAMP2 VPS33B NAPG STX3 DPP4 VAPA HACE1 UBXN2B MYMK USO1 NAPA CHP1 NSFL1C RABIF STX11
SNAP29 UBXN2A VAMP3 ACE2

Link: http://amigo.geneontology.org/amigo/term/GO_0061025
